# mmu-miR-1839-5p

Organism: Mus musculus
Source: Enrichr library TargetScan microRNA 2017
Set type: predicted targets of a microRNA
Resource: http://www.targetscan.org/

Genes (1758):
Isx, Rer1, Matcap1, Ncoa3, Reps2, Sp6, Slc16a3, Mcur1, Socs4, Sftpa1, Commd9, Ogfod2, Cmtm4, Cramp1, Ctps2, Rsph10b, Cdv3, Fam114a1, Qki, Fcmr, Pde1a, Rtp1, Etnk2, Adrb3, Slc35d1,
Rgs16, Polr1a, Bend4, Abhd6, PRR23B, Lcn8, C1qtnf1, ZNF398, Rxrb, Bag5, Crnkl1, Vsir, C1QTNF8, Tmem192, Pgr, Yipf5, Cdc14b, G6pc2, Chrna4, Phyh, Pdgfb, Osbpl3, Hoxb7, Fis1, Mapk1ip1l,
Apbb3, Psd2, Sema3f, Atp8a1, Hpcal4, Fgd1, DAZ4, Vsnl1, Snapc2, Otud7b, Timm17b, Foxred1, Tcf7, Gosr2, Lclat1, Aqp11, Usp51, Pabpc4l, Pgm2l1, Slc22a15, Tmc8, Map3k13, Tsfm, A1cf, Leprot,
Dnaja2, Gpank1, Smad5, Stx17, Ulk2, Fgd6, Zkscan2, Eme1, Gpr137c, Lxn, Slc24a2, Anxa6, Ankrd12, Sec14l5, Gga3, Als2, Gabbr2, Stau2, Anxa2, Ankfy1, Tspo, Mab21l3, Garem2, Ywhab, Peli2,
Gpsm1, Cdca5, C15ORF56, Ccng2, Nhlrc3, Nmnat2, Dmtn, Sir2l1, Fzd10, Lrp1b, Ganc, Gjb3, Hephl1, Map3k2, Rab11fip3, Klhl31, Tor1aip2, Ppm1d, Lrig1, Dmd, Arhgap27, Mlxip, Dhcr24, Wnt10b, Slc35b4,
Hgsnat, Sec22c, Derl3, Slc16a6, Farp2, Arih2os, Cacna1e, Slc6a4, Mpped2, Wasl, Ypel2, Trabd, Spire2, Ccdc88c, Stx3, Tmem47, Bcl2l2, Zfp263, Fgf17, Mindy2, Sphkap, Lrfn1, Rp9, Sh3bp4, Foxn4,
Dagla, Dydc1, Fbxo44, Nr1d2, CCNI2, Sprn, Ccnd2, Vps4b, Nras, DCAF16, Dnm3, Fgfbp3, Dram1, Apold1, Kmt5a, Ppm1l, Ktn1, Slc4a7, Hnmt, Prdm2, Atp2b1, Ddx19a, Zmat3, Lrrc20, Hdgf,
Rnf224, Sub1, Med13, Raver2, Tspan14, Coil, Kpna1, Tnfsf4, CARD17, Wdfy1, Gyg1, Mrpl19, Usp31, Cnr1, Sema3c, Nxph1, Foxn3, Zfp322a, Cert1, Parp16, Zfp3, Tm7sf3, Pacs2, Bcap31, Ttpa,
Hoxa7, Kcnip2, Trim9, Ms4a8a, Sh2d4b, Phf8, Npy2r, Rtl8b, Vamp4, Dstn, Cd200r1, Kcnk15, Eda, Dlg2, HCAR3, Cfap57, Kcnq5, Galnt7, Kpna3, Mbnl3, Tcf7l1, Ubxn8, Cpeb1, Trim68, Samd12,
Lman1, Dna2, Ccer1, Six3, Snx17, St6gal2, Uqcrb, Klhl32, Sema4b, Hoxd8, Tarbp2, Rlim, Cd59a, Gpcpd1, Tipin, Cd28, Tmem33, Nos1ap, Efcab14, Appl1, Lrp2bp, Cryba2, Cyb561d1, B3gat3, Gpx7,
Vps37c, Or5b12, Rpp30, Msantd4, Tmtc3, Mtmr12, Cul5, Alx4, Zfp526, Insm2, Pkia, Dlst, Bag1, Nek9, Abl2, Agap2, Kbtbd8, Ctnnd1, Megf9, Kctd10, Sik1, Zfp609, Fbxl18, Mllt6, Abhd4,
Medag, Neurog3, Ctnnbip1, Pcyt2, Nme6, Mib1, DGCR6L, Pank1, Il13ra1, Slc35e4, Spon1, Zbtb40, Scrt1, Nes, Sft2d3, Arhgap1, Rab22a, Slc35g1, Kat2b, Masp1, C2ORF68, C5ORF56, Fam53c, Dnai4, Slc7a1, Slc7a2,
Dclk1, Pdgfa, Sh3tc2, Krt85, Usp27x, Muc6, Banf2, Cdyl, Ppp6r2, Vash1, Ptdss2, Gorasp1, Fmnl3, KIAA0040, Arhgap29, Gabra2, Smoc1, Fam135b, Slc9a6, Cda, Rasl10b, Pofut2, Dclre1c, Mybl1, Sdr42e1,
Tmem41a, Ero1b, Apbb1, C21ORF91, Cdon, Phf20, Oxct1, Sema5a, Scube3, Snx18, KIAA0754, Hltf, Ercc4, Stk3, Smurf1, Hrct1, Pdxk, Hmga2, Klk10, Nrip3, Il1rap, TPD52L3, Ccdc15, Entpd7, Swt1,
Cdk19, Gucy2c, Ppm1h, Foxp2, Dusp18, Zfp106, Zfp407, Asb15, Yod1, TAZ, Frmd4b, Sar1b, Cul3, CXORF36, Foxj2, Tmem129, Fyco1, Rufy3, Trip13, Pphln1, Nsd1, Crct1, Aplp2, Plxna4, Parvg, Rims3,
Synpo2l, Hoxa5, Zbtb34, Gtpbp1, Cfap44, Lbr, Pou2f2, Erp29, Ppp1r7, Gltp, Cxcr2, Ralgps2, Ticrr, Slu7, Dmbx1, Fam135a, Adgrf3, Aars2, Soat1, Il7, Ankmy2, Sncb, Smarcad1, Knstrn, Pakap,
Plxna2, Gdf6, Ccpg1, Trappc1, Slc29a2, Poldip2, Rc3h1, Psme4, Neurod4, Atp1b2, Clic5, Spry3, Prickle3, Tpi1, Gucy1a1, Lgalsl, Septin5, Ppp2r2a, Rsl24d1, Tmem182, Pgp, Atmin, Prkce, Rab40c, Pi4kb,
Ip6k3, Rtca, Spryd7, Plcxd3, Fhl5, Ccdc71l, Osbpl8, Ncam1, Iqce, Fam221a, Smoc2, Adgrd1, Nfatc1, Sytl4, Fign, Shoc2, Ankrd52, C14ORF28, Cdc73, Stra6, Map3k7cl, Susd6, Ska3, Arf3, Sh3bgr,
Diaph3, Gypa, Kif11, C11ORF54, Ppp1r15b, Nat8l, Slc10a7, PCDH11Y, Amfr, Coasy, Epn3, Cercam, BOD1L1, Gcn1, Kdelr1, Rnf169, St6gal1, St8sia1, Eef2k, Usp38, Vps13c, Asb13, Dync1i1, Cask, Slc5a1,
Nfam1, Asph, Fgf11, Cd96, Dok6, Ppp1r16b, Nhlh2, Pcgf3, Fam177a, Cenpq, Wdfy3, Trim41, Cacnb4, St6galnac3, Necab3, Stard4, Hdac10, Epha3, Rbm15b, Ppp1r9a, Runx1t1, Necab2, Dcp1a, Efcab5, Ikzf4,
Traf4, Acvr2a, Hsd17b2, Mkln1, Eif4ebp2, Ermn, Nfib, Mccc2, Bzw1, Cdip1, Scara5, Zfp516, Stac, Pabir3, Ccser2, Slc25a24, Pcp4l1, Pfkfb2, Pdpr, Slc20a1, Moxd1, Glud1, Myo3b, Nabp1, Pnma8a,
Angpt1, Doc2a, Mysm1, Osbpl6, Pikfyve, Iglon5, Aqp7, Kcnc4, Tmem185b, Kpna4, Prkar2b, Dsg1a, Lzts1, Tet2, Vps37a, Zxda, Ptrh1, Wdr89, Enah, Samd5, Enpp6, Brms1l, Atp8b2, Yeats4, Igf1r,
Pdzd7, Dcaf7, Nphp3, Sgcb, Nol12, Zbtb46, Amer3, Nova1, Smad9, Trps1, Bin3, Lrrtm3, Runx1, Setd1b, Kcnc1, Tmem204, Chic1, Mtch2, Magi2, Il2rg, Qtman, Sfswap, Emb, Slc26a1, Tanc2,
Nup98, Slc23a1, Rara, Mapk1, Stat2, Slco3a1, Tmod2, Limd1, Gab1, Jazf1, Prr3, Prkcb, St6galnac4, Aggf1, Rpgrip1l, Nr5a1, Pde3b, Selenot, Insr, Chd6, Vps33b, Pigs, Nfyb, Adam12, Cyp26b1,
Synj1, Pnma8b, Zfp592, Tshr, Mob1b, Mcfd2, Dcaf10, Edc3, Hmgcl, Pcdh19, Mapk11, pc, Gmeb2, Zfp672, Tslp, Ctsc, Disc1, Tmem50a, Atp8b4, Cdan1, Cldn18, Hecw2, Ms4a1, Kdm1b, Zdhhc21,
Txndc12, Gng5, Arhgap30, Epas1, Hlf, Ndst2, Tfap2b, Arhgdia, Hcn1, Nanos1, Plec, Gnpda2, Wdr48, Atp6v1b2, Smg1, Efhd2, Ptafr, Hapln1, Stk38l, Adrb1, Hlx, Spryd4, Sfrp1, Ankrd50, Cdkn2b, Arl4d,
Ptpn14, Cog5, Nmd3, TMEM155, Stradb, Cd84, Cep135, Lasp1, Sec24d, Smug1, Abcc10, Ccnt2, Ptbp1, Pomt2, C9ORF3, Nck2, Ube2l3, Plekhm3, Otud3, Ubxn2b, Cd99l2, Ino80d, Tmem179, Elovl1, Tyw5,
Ercc6, Timm21, Catsper1, Kcnq3, Clhc1, Pfkfb1, Phc2, Scml4, Brca2, Zfp36l1, Kctd4, Klhl4, Srp14, Myo5a, Il4ra, Maml1, Fam168a, Sox10, Spin4, Cd93, Zfp354a, Dhodh, Ereg, Elp5, Gpr26,
Mlph, Limd2, Fam131b, Arrb1, Slc39a2, Nlk, Iffo2, Cux2, Sphk1, Gabra4, Xcl1, Smtnl2, Phc3, Prdm15, Pitpnm3, Pde5a, Ing5, Fam168b, Ubap2l, Tmem214, Cdc42bpa, Fgf14, Cemip, Chfr, Lrrc38,
Hs6st3, Slc12a1, Sh3kbp1, Mpzl2, Prmt5, Slc66a1, ARPC4-TTLL3, Vgll3, Tprn, Ahctf1, Cep63, Stx6, Jph4, Kcnk6, Tmc2, Fzd3, Sox11, Mdga1, Ncor2, Hs6st2, Pasd1, Dgkg, Alg10, Nav1, Tmem63a,
Mpig6b, Cyp27b1, Zyg11b, MCF2L2, Scn5a, Phactr2, Cptp, Rfx6, Eif2s1, Ago4, Adam22, KRTAP9-2, Gipc3, Ttc9, Limk2, Mturn, Zxdc, Ppp1r16a, Otx1, Rnf34, Glis3, Mucl3, Trim36, C3ORF58, Vps53,
Ctbs, Acrbp, Foxp1, Fbln1, Elp3, Rbpms, Ikzf2, Slc39a8, Cfl2, Ptprg, Rad23b, Zfp647, Papolg, Ssh3, Srsf6, Gria1, Xkr5, Ints6l, Mfrp, Ednra, Agpat5, Irx6, Inka2, Ulk3, Armc1,
Cdk18, Zbtb1, Pagr1a, CLLU1, Arid3b, Ric8b, Aff4, Creb3l2, Lta, Stard8, Ipo11, Ganab, Asgr1, Zfp36, Rps6kl1, Rpa4, Utrn, Nr2c2, Erbb4, Tnfrsf21, Tmem236, Vangl1, Cadps2, Atp13a3, Ap1s1,
Hoxc11, Tmed10, Fbln7, Cux1, Akt3, Smpd1, Fras1, C1ORF116, Angel1, Mdc1, C11ORF86, Naa38, Tpr, Chl1, Arhgap28, Usp12, Sarm1, Elob, Nceh1, C8ORF34, Ufm1, Cpeb3, Hcar2, Rtkn2, Vipas39,
Pts, Trim16, Hic2, Ankrd28, Lamp2, Zfhx4, Tnks, Pnkd, Idi1, Tenm1, Klk5, Fmnl2, Fli1, Dnajb4, Mief1, Mapk10, Adipor2, Smad4, Arrdc1, Zfp512b, Klhl42, Rubcn, Hif1an, Klhl30, Zcchc12,
Zbtb26, Tspan11, Zfp583, Crot, Prkaa2, Tfdp1, Prpf38b, Zfp318, Cdcp1, Cldn12, Erc1, Nwd1, Fam107b, Adamts3, Ninj2, Nme1, Sdk1, Zc3h7b, Sec23ip, Snx30, Fndc3a, Lhx1, Arl8b, Nup188, Lix1,
Rs1, Zdbf2, Fam81a, Plekhh2, Fbxo21, Zbtb5, Lrrfip2, Hectd1, Sbno1, Adipoq, Nags, Slco2a1, Ly6g6c, Bckdk, Nxpe3, Hid1, Slc17a9, Fgf23, Pten, Rab17, Med21, Iyd, Aff1, Vps41, ZNF213,
Rbm46, Efr3a, Thbs1, Foxm1, Kremen1, Tbc1d8b, Tomm34, Pdlim5, Shroom4, C19ORF47, Ube2f, Atpaf1, Arrdc3, CYP4A11, Txn2, Pdgfra, Zc3h12d, E2f6, Rpusd3, Phyhipl, Bcl11a, Ccdc25, GAB4, Hycc2, Spta1,
Ascc3, Gabpa, Pebp4, Tbkbp1, Golph3, Vps26b, Fignl2, Syde1, Zdhhc3, Ube2h, Lcp1, Itgal, Hyal1, Edem3, Kcnn3, Rhobtb3, Npr3, Atf3, ALPP, Awat2, C15ORF52, Tram2, Man2a2, Bnip3l, Ccdc141,
Rnf115, Esyt1, Scel, Prrg1, Xxylt1, Sfxn5, Ube4a, Galnt15, Slc25a29, Phf3, Ttll4, Sf3b3, Lynx1, Nell2, Syt1, Slc6a17, Begain, Adprhl1, Mafk, Slc25a30, Ndc1, Kif17, Sh3bp2, Foxr2, Tmcc3,
KIAA1324, Cdk16, Pnma3, Srgap3, Nxf1, Spdya, Rapgef5, DAZ3, Rnf217, Csrnp3, Hnf4g, Epop, Zfp697, Synj2bp, C14ORF159, Ssh1, Marcks, Eaf1, Nat14, Tuft1, Tmem151b, Klf9, DAZ2, Rsbn1, Slc44a2,
Adm2, 6430548M08Rik, Rgs6, Prkag3, Clspn, Ap1s3, Ptprr, Nudcd3, Zfp641, Rtl8a, Dgcr8, Rfx1, Kcnj11, Pnpo, Abi1, Rap2b, Tgfbr1, Cxcl12, Tnfsf10, Wdr37, Ednrb, Hoxc8, Slc2a12, Dip2b, Col11a1,
Ttc33, Ube3b, Sc5d, Rmnd5a, Tm2d2, Dpf2, Pacrgl, Pkhd1, Gca, Coro2b, Nap1l1, Rtl6, Mtrr, Grpel1, Itgb8, Ccdc6, Bcl2l10, D630045J12Rik, Zfp710, Tapt1, Tmem245, Cyp1b1, Slc26a3, Nek1, Zfp202,
Ddhd1, CYP2B6, TRIM16L, Tlr5, Nherf1, Cbx5, Ipmk, Dpyd, Prpsap2, Rgs5, Fads2, Crb2, Cs, Zfyve26, Dll3, Ski, Mtmr4, Gnl3l, Bcl2l11, Slc1a3, Tnfaip8, Gpr37l1, Ddi2, Nrxn1, Map2k5,
Rabl3, Psd3, Gnal, Tsga10, Mtdh, Map2k4, Pld1, Eea1, Mier3, Plekhg6, Dhx33, Pcsk6, Chodl, Sema3g, Osmr, Marchf1, Cap1, Myd88, Dffa, Trpm3, Dmrta1, Secisbp2l, Tpbg, Dvl3, Hs2st1,
Nt5dc1, Pdk4, Tln1, Cnr2, ZNF275, Igf2, Slc25a27, Scube1, Vangl2, Glg1, Rhpn1, Col4a4, Tmem81, Rasgrp1, Slc4a10, Agpat3, Tmem150a, Eogt, Itpkb, Hacl2, Aff2, Fxr1, Sin3a, Akap6, Vipr1,
Stx11, Slc24a4, Pex16, Dip2a, Hcn4, Rnf38, Bod1, Celf6, Cox15, Kctd17, Asic1, C1ORF21, Eps15, Clec4d, Fbn1, Gata6, Hdlbp, Ahr, Hif3a, Podnl1, Csnk2a1, Stk40, Rrs1, Trp73, Helz,
Msmo1, Esr2, Foxo1, Stk35, Elf5, Plekhg5, Artn, Tusc2, Stc2, Kmt2d, Carns1, Syt12, Ilf3, Grip2, Fat4, Sec62, Slc5a3, Elovl2, Spns3, C10ORF10, Ddah1, Ddx19b, Ttc9b, Zhx1, Patj,
Bptf, Znrf1, Mdfi, Atp10b, Chordc1, Kdm5a, Lrrc8b, Arpp19, Samd8, Adra2b, Zfp319, ADH1B, Shox2, Kctd21, Lamc1, Mep1a, Maf1, Cenpp, F9, Galnt2, Slamf6, Jade1, Zfp664, Clrn1, Lelp1,
Pdk3, Hoxa11, Nudt16, Celf2, Micu3, Mdm4, Stom, Slc25a20, Rbms3, Gas7, Pcdh11x, Gpr107, Flt1, Arb2a, Dlgap2, Sf3a3, Tgm5, Tmem164, Ptges, Nnt, Aco1, Vav3, Tmem121b, Sdc3, Prelp,
Retreg1, Marchf9, Kcnk3, Hoxb6, Sptbn1, Tnrc6b, Fam78a, Cavin2, Gnb4, Tbl1xr1, Itm2b, Prickle2, Il17ra, Arl5b, Pura, Sec31b, Aak1, Crtc1, Arfgap2, Klf13, Itgav, Klhl23, Cbfa2t3, Mmaa, Cdx1,
Elmod3, Stx1b, Scgb2a2, Vma21, Otulin, Adamts8, Bap1, Igf2bp1, Gpx5, Pex26, Ccl22, Best2, Ndst3, Jdp2, Srsf1, Efcab3, Zcchc3, Mrpl35, Elmo1, Uhrf1, Dnajc18, Rab8b, Slc43a1, Zfp91, Oprk1,
Nufip2, Creb5, Whr1, Sv2b, Svil, Peli3, Pnck, Dnajc8, Ubqln2, Flywch1, Kcna3, Ghsr, Sass6, Htr2c, Olr1, Ankrd23, Prr29, Aebp1, Pbx1, Mapk6, Dio2, Cabp5, Pcdh7, Gab2, Zswim5,
Rasl10a, Alpk3, Zfp148, Crispld1, Ncf4, Nup50, Cep152, Klhdc8a, Ccdc89, Mcu, Trpm6, Mphosph8, Ntrk2, Hhipl2, Smarcd1, Bzw2, Sirt1, Il17a, Col12a1, Ralgapa2, Txlna, Map3k7, Nfatc3, Pmfbp1, Tsc22d3,
Gabrb1, Etnk1, Xpnpep2, Tmem26, Rbm26, Phf19, Inpp5b, Hemk1, Fbxo32, Golga3, Pdpk1, Gpatch4, Gan, Hook3, Ankrd33b, Slc37a4, Gm39501, Nexmif, Ankrd1, Lrit3, Shprh, Htr1d, Sec14l2, Usf3, C2ORF40,
Ttll3, Muc16, Slc7a8, Prss22, Nr2e3, Stard13, Lrp4, Hepacam, Rab15, Dazl, Lipt2, Tmprss4, Gfpt1, Cep97, Shroom2, Nipal3, ZNF862, Clcn5, Opa3, Sos1, Dnal1, Hoxa9, Fbxo27, CES3, Csnk1d,
Eya4, Hspb2, E2f2, Crip2, Strn, Smcr8, Trim25, Slain2, Mapt, Rassf2, Wsb2, Ggact, Alx3, Rph3a, Brca1, Ptpn12, Nipa1, Cdc14a, Sema3a, Entr1, Mien1, Grm5, Lctl, Abi3, Vstm2l,
Wnk3, Pfkfb4, ZNF362, Mtmr7, Cdk12, Eif2ak1, C2ORF88, Sla, Sepsecs, Tet1, Lratd2, C6ORF89, Nap1l2, Cry2, Lrp6, Dctn5, Nhs, Spry4, Exosc2, Jam3, Clstn2, TP53BP2, Opalin, Tnf, ZSCAN16, Tspan12,
Lpin3, Pcgf2, Klkb1, C2cd4a, Slc29a4, Synpo, Tspan5, Cdh23, Tmem65, Polrmt, Nedd4l, Tbc1d30, Pctp, Clasp2, Npas3, Sla2, Tafa5, Mfsd1, Usp25, Hdac11, C2ORF74, Lrrc8c, Rnf187, Naa16, Pdlim3,
Bsdc1, Itga4, Fzd4, TVP23C, Slc35c1, Aldh5a1, Efna2, Pbx2, Ctxn1, Nucks1, Dnah17, C15ORF54, Atg16l1, Extl3, Shisa3, Ccdc85c, Igf1, Ska2, Prim1, Nt5dc3, Spaca4, Trim23, Grhl2, Snn, Polr3b,
Tob2, Dcun1d5, Chst13, Fgb, Ncapg, Slc25a32, KIAA1107, Tppp, Kif5b, Lpgat1, Atrnl1, Apobec4, S2bpcox16, Capza2, Bmp6, Spef2, Fam180a, Fscn3, Slc2a13, Cyth3, Naa60, Adamts15, Dmwd, Gal3st3, Fbxl2,
Carf, Muc4, Slc20a2, Rit2, Cdk2, Parp14, Phf21a, Arhgef6, Cox10, Lzts2, C1galt1, Mier1, Rassf1, Ecel1, Trim14, Stard7, Dyrk1a, Sestd1, Ccny, Lpcat1, Pak1, Dhx35, Gpaa1, Cdk5r2, Poglut3,
Arhgap20, C2ORF54, Clip3, Ppp1r42, Sel1l, Prkca, Casp2, Tbata, Igdcc3, Ank3, Fkbp9, Skil, Eno4, Syne1, E2f5, Nmt2, Ahcyl2, Pcbp2, Fbxo48, Faf2, Tmppe, Ifna10, Dcdc2a, Slc4a4, Ift54,
Kif3b, Kif2b, Kcnq2, Edn1, Pth2r, Grhl1, Hand1, St8sia3, Rxfp2, Fnbp1, Dennd4a, Kat14, Rmdn3, IFNW1, Xpo7, Sec16b, Zbtb4, POM121C, Baalc, Actn2, Uhmk1, Cacfd1, Faxc, Gpatch3, Zfp24,
Thrsp, Mdfic, Sh3glb1, Ddi1, Ndst1, Onecut2, Zfp281, POLR2J3, Prlhr, Spast, Gap43, Trim37, Smarca1, Stau1, Rab11fip4, Cltrn, Dhx8, Zfp30, Csde1, Tafa1, Nsd2, Msr1, Dcc, Ctbp1, Pknox2,
Bach2, Tmx3, Plekhh1, Slc25a21, Kdr, Mtmr14, Slc34a1, Kcnj1, Cfap65, Calhm3, Txlng, Clcc1, Bpnt2, Tmem215, Acvr1c, Slc9a2, Trhde, Stimate, Selenoi, CXORF38, Tbc1d13, Sh2d4a, Sgcd, Cox16, Stmn3,
C1ORF226, Mapkapk3, Gtpbp2, Rag1, C7ORF73, Rspo4, Tmem132b, Smim7, Bclaf1, Rab7, Rnf20, Ctxn2, Il33, Sp8, Il18bp, Nid2, Pom121, Lin28b, Fgf12, Rdh10, Rab3b, Cdc42ep4, Basp1, Kcnip3, Dsc1,
Cbln3, Kcnab1, Sowaha, Brpf3, Slc25a44, Trim71, Tbcd, Cbs, Api5, Sorl1, Tnfaip2, Rbms1, Lpp, Homer2, Cpd, Rora, Ccdc97, Dennd1b, Klf8, Peg3, Pask, Ccser1, Aqp6, Msn, Casp8ap2, Or51e1,
Gucy2d, Pald1, Mex3b, Emilin3, Dchs2, Bfar, DAZ1, Mamld1, Plpp5, Amot, Epb41l4b, Cav1, Foxk1, C6ORF120, Cd300lf, C3ORF38, Rbm33, Epor, Myoz3, Tmem255a, Fbxl19, C9ORF78, CXORF40A, Bbx, Prrt1,
Stxbp5, Glrx, Itgb3, Ppp3r1, Plagl2, Nhlrc2, Kat6b, Rbms2, Loxhd1, Neto1, Grik3, Cbx2, Smarcc1, Cadm2, Mgat4a, Smad6, Eif4g2, Kdsr, Yipf6, Nemp2, Spred1, Cers2, Slc29a3, Mecp2, Zfp689,
Ccdc47, Adrb2, Gatm
